GO term: positive regulation of amino acid transport
Species: Canis lupus familiaris
Database: Gene Ontology annotations
Description: Any process that activates, maintains or increases the frequency, rate or extent of the directed movement of amino acids into, out of or within a cell, or between cells, by means of some agent such as a transporter or pore.
Identifier: GO:0051957
Synonyms: positive regulation of amino acid transmembrane transport; up regulation of amino acid transport; up-regulation of amino acid transport; upregulation of amino acid transport
Parent terms: is a positive regulation of amine transport; is a regulation of amino acid transport
Regulates: positively regulates amino acid transport
Child terms with annotated genes: positive regulation of L-glutamate import across plasma membrane (1); positive regulation of gamma-aminobutyric acid secretion (1); positive regulation of proline import across plasma membrane (1)
Aspect: biological process
Evidence codes: IBA biological aspect of ancestor; IEA electronic annotation

Genes annotated directly (2):
- ACE2 (angiotensin converting enzyme 2): involved in, IEA
- CLTRN (collectrin, amino acid transport regulator): involved in, IBA; IEA

Further genes annotated to more specific terms (2):
TRH, ARL6IP1
